Compound: CYCLIZINE
Species: Homo sapiens
Database: Probes & Drugs

Targets (21):
- ADORA3 (adenosine A3 receptor): biochemical pActivity 5.02
- ADRA1B (adrenoceptor alpha 1B): biochemical pActivity 5.73
- ADRA1D (adrenoceptor alpha 1D): cellular pActivity 6.07
- ADRA2A (adrenoceptor alpha 2A): biochemical pActivity 5.46; cellular pActivity 6.02
- CHRM1 (cholinergic receptor muscarinic 1): cellular pActivity 6.17
- CHRM2 (cholinergic receptor muscarinic 2): biochemical pActivity 6.48; cellular pActivity 6.16
- CHRM3 (cholinergic receptor muscarinic 3): cellular pActivity 6.46
- CHRM4 (cholinergic receptor muscarinic 4): cellular pActivity 6.5
- CHRM5 (cholinergic receptor muscarinic 5): cellular pActivity 6.27
- CYP2D6 (cytochrome P450 family 2 subfamily D member 6 (gene/pseudogene)): biochemical pActivity 5.1; cellular pActivity 5.21
- DRD1 (dopamine receptor D1): biochemical pActivity 4.84
- DRD3 (dopamine receptor D3): biochemical pActivity 5.66; cellular pActivity 5.76
- HRH1 (histamine receptor H1): antagonist; biochemical pActivity 8.35; cellular pActivity 7.88; drug target
- HTR2A (5-hydroxytryptamine receptor 2A): cellular pActivity 6.92
- HTR2B (5-hydroxytryptamine receptor 2B): cellular pActivity 6.52
- HTR2C (5-hydroxytryptamine receptor 2C): cellular pActivity 6.13
- KCNH2 (potassium voltage-gated channel subfamily H member 2): biochemical pActivity 4.7
- OPRM1 (opioid receptor mu 1): biochemical pActivity 4.6
- RORC (RAR related orphan receptor C): biochemical pActivity 5.2
- SLC6A3 (solute carrier family 6 member 3): biochemical pActivity 5.7; cellular pActivity 6.17
- SULT1E1 (sulfotransferase family 1E member 1): inhibitor
